positive regulation of bile acid secretion
Mus musculus, Gene Ontology annotations

Any process that activates or increases the frequency, rate or extent of the controlled release of bile acid from a cell or a tissue.

Identifier: GO:0120189
Parent terms: is a positive regulation of organic acid transport; is a positive regulation of secretion; is a regulation of bile acid secretion
Regulates: positively regulates bile acid secretion
Aspect: biological process
Evidence codes: IMP mutant phenotype

Genes annotated directly (1):
- Abcb11 (ATP-binding cassette, sub-family B member 11): involved in, IMP PMID:11172067; IMP PMID:23764895
